TAL1 (TAL bHLH transcription factor 1, erythroid differentiation factor) (part 2 of 10)
Homo sapiens, GTRD 20.06

Method: at least one ChIP-seq meta-cluster of the factor in the promoter, -1000 to +100 bp from the transcription start site

Bound genes, continued:
AL031674.1, ENSG00000255000, MIF4GD-DT, DCTPP1, TPR, UQCRHL, RFNG, ECM1, GIMAP7, AC013549.3, EHBP1-AS1, P3H2-AS1, MAP1A, ZNF568, HNRNPC, NCSTN, WARS1, SLC35B2, SAMSN1, ENSG00000273217, ENSG00000239435, TMIGD1, BRSK2, FLNA, NHLRC1,
ENSG00000237211, RNU6-795P, DDIT3, AL050403.2, AL627171.1, RN7SL310P, MEN1, AC138512.1, AD000671.3, ITM2BP1, ENSG00000267583, SLX4, SYT6, SAMD7, ZHX3, TM9SF4, GAS7, GEMIN6, TSFM, EIF4A1, ENSG00000266950, PRRT1, SPATA12, TMEM80, NOPCHAP1,
PRODHLP, PNRC1, GABPA, RNF222, SUN3, ENSG00000260483, MIR210, PPP6R3, SLCO4C1, GRIFIN, RNU6-1176P, SLC22A31, PLXNC1, ZFPM1, IGF2BP2, GJA3, ENSG00000267239, ENSG00000233025, SPICP4, MIS12, LOC124905716, HS3ST3A1, CHPF2, RNU6-1134P, LINC01494,
ENSG00000237947, IL4R, PGCKA1, ITPRIPL1, TSSK3, ENSG00000231770, ENSG00000279827, MMRN1, BTBD9, TESK1, ALPK1, ENSG00000283202, LINC02431, CCT6A, SEC23IP, AC015802.5, CDO1, PPA2, ENSG00000227511, PSMD9, C11orf52, SLC26A6, LOC646870, SAP30L, LINC00662,
RNU6-223P, PARGP1, AC091271.1, PRDM8, ENSG00000280717, OXR1, ELOVL7, ST14, RNU2-32P, GGH, PTGDS, CBFA2T2, AC004882.2, ZNF30, ENSG00000276991, OR10T1P, RNU6-470P, AC087289.5, GTPBP4, FAM3A, LOC105372146, ADD2, ENSG00000231622, INHBA, RPL7AP8,
RNF213, AC104151.1, ENSG00000256861, AL117335.1, WDR89, MIR328, HRCT1, KRT10, ENSG00000258734, ENSG00000214900, CD48, ENSG00000259322, AC140118.1, ASPA, MYC, NOTUM, FGL1, HTT-AS, ENSG00000268849, EML1, FAM20B, ENSG00000228135, ENSG00000243300, NDC1, AC013731.1,
ZNF395, CKAP5, C6orf136, MIR27B, ENSG00000229666, AC012467.2, SENCR, AC068790.7, BET1L, TDRD3, MRAP, HGH1, POLR1A, ZYG11A, DNAH11, ATP2B1-AS1, AC022364.1, ENSG00000231467, SATB1, FAAP100, AC010336.3, TFPT, GLYAT, ARL11, MVB12A,
TRAJ23, AC148476.1, RPL7AP10, B3GAT3, DUS4L, ENSG00000223928, ENSG00000264538, ENSG00000224361, IFT56, SERAC1, RXFP3, RAB33B, LOC124905119, GSDMB, GIMAP3P, ENSG00000237864, STOX2, CCDC190, VPS26CP1, TUBA3FP, RBM14, ENSG00000249216, TPMT, RRS1-DT, ENSG00000258570,
ENSG00000249135, LRRC8A, RNU6-9, ENSG00000256347, NECAP2, MIR4312, ENSG00000242147, KIF3B, ZCCHC3, ENSG00000242759, PHLDB3, NCAPG2, RPSAP49, CFDP1, TMC8, AC011840.3, SNORD52, RNU6-308P, ACAA1, ENSG00000180015, IPMK, ENSG00000254286, UGT8, CRY2, MCPH1-DT,
PTPRQ, KNOP1, EN2-DT, DMXL1, PLEKHH2, RNA5SP283, MCM2, SSB, C19orf25, EPN2-AS1, ANKRD28, RNU1-133P, SCAI, VPS25, FNDC1-AS1, PKLR, RPS27, ENSG00000185168, LIFR, AC007731.3, PXN, ENSG00000223299, TCHP, LOC107984807, RNU6-1078P,
TSPAN7, SHLD2, TRAF3IP2-AS1, CCNE2, MIR199B, AC008063.2, ENSG00000259621, ABHD16A, C8G, IPO9-AS1, GCSIR, RASGRP3, PENK-AS1, ENSG00000201533, AC137579.2, FDXR, GDF11, AL139424.1, MICAL1, ENSG00000275001, MAP1LC3A, LINC02235, MAPK9, HOMEZ, SPAG6,
KLK15, SH2B3, ZNF787, ENSG00000227790, ENSG00000261289, FAM149DP, LINC00658, FPGS, AC015631.1, SLC67A2, SLC15A1, ARID3B, ENSG00000231251, RNU6-817P, TEX22, CCDC43, SUGCT-AS1, APOBR, AC009961.1, ENSG00000267265, AC133550.3, LINC01909, AC092265.1, TANGO6, AL645608.8,
ALG12, BTBD3-AS1, ENSG00000270192, PDCL2, ZNF461, EGFLAM-AS1, ENSG00000212397, ENSG00000279369, AP003472.2, RNF144A, PSMD11, RPL7AP12, AC015912.1, LINC02703, ENSG00000253549, Z99943.1, RN7SL361P, ZNF581, SNX19, LINC02997, ENSG00000240790, RNU6-170P, AL358472.4, BACE2, RWDD4,
FCER1A, DNAAF9, RPL12P12, GATD1-DT, DEXI, DNAJA2-DT, ENSG00000232912, MIR100HG, FASTKD1, LRRC37A13P, ADD3, RNH1, TMPRSS11F, LASP1, AC009505.1, TXNL1, IPO9, CYTH1, KMT2D, ENSG00000227910, NOC4L, ENSG00000239911, SNF8, TFCP2, CPEB1,
ZNF8-ERVK3-1, AL117378.2, FN3KRP, HES6, C9orf40, ENSG00000271894, LINC02068, RPL23AP66, RNF220, MIR101-2, U47924.2, AL034550.1, MRPL21, ZNF133, ENSG00000237836, MOB1B, TAF6L, ENSG00000269460, ARL8B, LHFPL4, TMEM154, AC242988.1, FASN, DHX9, AL121757.2,
ENSG00000273291, PLIN2, FOXS1, UBE2F, TP53I13, ENSG00000230161, ITGA6, FAM107B, GIRGL, SGTA, TRDJ2, RNA5SP137, AL031848.1, BRINP3, SLC51B, ENSG00000256799, RBBP6, ENSG00000214772, AC023347.1, TUBAP2, AC124067.4, RPL8, HEXIM2, HIGD2B, FNDC8,
ACSF2, ENSG00000215067, PLAC8, SYT10, GPHRA, OPTN, CCDC125, AP1S2, SMCHD1, AL157888.1, PRKCQ-AS1, CHD6, ENSG00000169093, INAVA, MAP7D1, RN7SL561P, MIR6811, CDK4, AP002815.1, MIR1252, AC100788.1, MAP2, EPOR, ZC3H8, BCL11A,
MPDU1, ENSG00000226445, ENSG00000252425, BARX2, TELO2, HABP4, MIR1289-1, SYNE1-AS1, RNASEH1, STX2, AC009509.4, KRT5, ENSG00000279983, CADPS, LOC124905092, OR2AT2P, ENSG00000229944, KANSL1, ENSG00000281523, ENSG00000272053, AC079171.1, ABCC12, SYCN, ENSG00000231169, NRXN1,
MIR6891, ENSG00000283197, ENSG00000272195, ACTB, ENSG00000213904, AC007638.1, DBNDD1, UBXN4, CFAP184, ENSG00000228328, SEMA3G, MTMR4, CIMAP1D, TRMT10BP1, DEF6, RNY3P11, RNU6-107P, NRG2, DAAM2-AS1, ENSG00000278957, MRPS35, E2F8, TIGAR, ENSG00000228125, PRKRA,
RNU6-936P, OR52I2, OGFRL1, ERI2, SNHG25, RNU6-1267P, FUCA2, SRGAP2B, RBM47, ENSG00000256464, ENSG00000279753, SEMA4B, DPH6, SH3PXD2A-AS1, CCDC82, WDR82, NPR3, TRNAU1AP, BAG4, SCG5, MNT, ENSG00000215464, KLHL21, MLC1, AFG3L1P,
ENSG00000231513, SGSM2, CCNA1, HINT1, ENSG00000230337, AC018653.1, PTGFRN, LINC00881, TMEM132D-AS1, AP000424.2, LRG1, ZNF3, XIRP2, PRRG4, TCF25, UQCC5, DHPS, RNASE1, PLOD2, FENDRR, TMEM184B-AS1, ENSG00000233656, SLMAP, JHY, VPS50,
VEZF1, ENSG00000258511, LOC105375747, GRIP2, RSAD2, GTF2H2C, TMEM65, RHOBTB2-AS1, FHAD1, RAI1, ABCB9, MIR4530, MBL2, COX5BP2, RPL32P6, BEND5, CXCL12, CUL3, SAP30BP-AS1, TRCR1, MNS1, SGF29, IVNS1ABP, LOC100507336, C14orf39,
LINC00664, AC090587.2, KLF1, ENSG00000233747, OR10AA1P, AL035420.1, AC080013.5, MCF2L2P1, CFAP161, ENSG00000226664, AL157786.1, SLC35F2, ZBTB12, AP001619.1, PLSCR4, CATSPERD, ENKUR, AC073896.4, KIAA1549, ENSG00000274721, AKAP2, AC007405.2, SRD5A3-AS1, FEZF1-AS1, AC004832.4,
ATP6V0E2, CCER2, AC063962.1, MMS22L, SPMIP8, LARP1BP1, OPN5, SNORD114-25, DLL3, TMCC2, LRIG1, AL137024.1, ENSG00000275146, ENSG00000259405, MMP24, ENSG00000236542, RPL31P57, MSH2, CCR2, NFKBIZ, VGLL2, ENSG00000266844, ENSG00000277444, AC100810.3, COCH-AS1,
ISCU, TRAPPC11, AL049569.1, METRN, PELP1, GCNAP1, LNCMB1, SLC6A3, WNT10A, AC073283.2, SIGLEC12, ZNG1B, AL049594.1, CFAP74, SORD, GSTO1, SNORD35B, ENSG00000280400, EMG1, ENSG00000239445, DYNC1I1, SMIM15, KCTD1, AQR, ZNF688,
CCDC171, BTF3, SERPINE3, MAT2A, ENSG00000253799, TSPOAP1, ENSG00000260430, LINC03033, FUNDC1, SLC1A1, FAM81B, ZNF84-DT, PLEKHM3, ENSG00000278966, LSS, ITGA9-AS1, ENSG00000255182, AC015908.2, ZNF692, MTND2P33, RNU6-138P, TUBB2B, DNAJA4-DT, ERG, MFSD1,
RPA2, ENSG00000226355, ENSG00000280904, TPTEP1, CEP350, LINC02377, AC068790.3, BRAF, CAPN9, GALNT13, PITPNM1, RAF1, AC126175.2, MYO5C, AC018761.3, ATP2C1, RINT1, Z82244.2, WARS2, CARNMT1, ENSG00000258752, STK25, U62317.1, MADD-AS1, ST6GALNAC2,
ENSG00000253582, ADGRF4, NR2F1-AS1, KSR2, RN7SL614P, SCGB2B2, INTS10, MIA3, TTC14, PRSS55, LOC101928994, TMEM216, AC021242.3, LINC02676, TNIP1, SPRED2, UBE2V1P5, TMC4, DZANK1, LOC124902828, MT-ATP6, KSR1, RFESD, YTHDF3, LOC105372068,
LINC02139, RGR, RUFY1, RNU6-1249P, RNA5SP428, AP007216.1, CNGB1, TCF24, LINC03048, KIF4A, SHMT2, ONECUT3, CCNDBP1, ARHGAP28, AL163974.1, SUPV3L1, ADAM5, CCM2L, LMO7, GPATCH2L, RASSF1-AS1, ASB14, SNORA38B, IL18, CCP110,
LNX2, ACVR1B, IL31RA, ENSG00000255666, ENSG00000275400, EMD, KCNN4, ZNF341, ENSG00000251209, WASH2P, LOC105376350, ENSG00000250562, AC024267.3, SNORD88C, ENSG00000216307, ANKRD20A11P, SHROOM4, PCYOX1L, RCCD1, TVP23C, CDC50B, ENSG00000270713, FANCG, INSIG1, ENSG00000267717,
ENSG00000281311, LRRC36, RPS15P2, KANK3, WDR5B-DT, TBCD, FOXJ3, RBBP8-AS1, CLDND1-AS1, RXRA, ABCF1, ENSG00000271784, MFF, ENSG00000280385, LINC01569, CDC20B, TMC7, GPANK1, AC023115.1, SP9, AC108134.3, MYO3B-AS1, RNY4P37, HES1, ENSG00000279611,
ESR1, GYPB, LINC01563, RNU6-328P, ADIG, STRBP, RAPGEF4, SLCO4A1-AS1, ENSG00000283245, AL117328.2, ADAMTS1, CCDC69, BRWD1, AC078846.1, ENSG00000223653, C20orf144, ENSG00000279126, ENSG00000254829, NDUFAF8, ADAMTS19, LINC02454, XXYLT1-AS1, PHKA2, ENSG00000224968, IFNAR2,
KRABD3, CPNE2, MINPP1, FRMD1, SQLE, LPIN2, KRT18P54, STAT5B, UQCRC1, ENSG00000273249, CIDEA, PMS1, RAET1K, ENSG00000278045, KRTCAP3, ZNF593, STEEP1, IGLJ5, GLULP4, SLITRK5, COQ5, TLCD3A, ZBTB34, C1QTNF8, AL138831.1,
ZC2HC1C, LOC100130357, ENSG00000226853, RPL36AP17, AC103996.3, PSMB5, GABRE, ENSG00000244513, MIR550B1, AP3M2, INPP5B, MIR6790, LINC02525, RNU6-451P, AC003070.1, AC084018.2, GRK5, CBFB, NEDD8-MDP1, KRTAP5-AS1, TLCD4-RWDD3, FEZF1, SIGLECL1, ENSG00000267336, EVA1C,
LRRFIP1, Z69666.1, ENSG00000185834, NOL4, DNAJC3, SCGN, PTBP2, ENSG00000244493, AP001453.1, CALHM2, PRICKLE4, ZNF667, AC010969.1, IGF2BP1, BDNF, RNVU1-31, ENSG00000214759, MIR550A2, LINC00165, ENSG00000259752, LRRC25, ACACA, SET, FBXW5, CLCA1,
SEPHS1P6, ENSG00000250299, FBLL1, ENSG00000254500, AC126768.2, LRCH4, OSBPL9, DNAAF3, ENSG00000265451, LINC02829, ENSG00000259354, KCNJ10, SUMO2P12, CNBP, RAC2, RNU6-55P, CA12, BLOC1S5, ELL2P2, FAT4, AC009061.1, LINC01128, BATF2, SNORA67, ZNF593OS,
RAP1GAP2, AC013472.2, MIR4540, NME8, CIITA, TMEM209, ENSG00000103472, ENSG00000283623, AC004471.1, PRPF8, IFNG-AS1, LINC01609, DLGAP5, TMED4, KRTAP19-4, AZIN1, ENSG00000182912, MAGI3, CARTPT, AL033381.1, RELL1, PODNL1, SELPLG, H2BC26, OR1X1P,
TRAF4, GGCT, CELF6, RABL2B, SAXO6, PLXDC2, SNAP47, LOC105377797, GATAD2B, AP5B1, IRF6, IPO8, TLL2, SEC62, SRPK1, AC106864.1, TSPAN14, MAPK14, RAG1, SNORD72, LOC124906346, GRHL3, ARLNC1, RASL11A, RNU6-122P,
QPCT, WDR81, LINC00928, ENSG00000225398, TRIM7, AL157832.2, CDC42EP5, ENSG00000228801, ENSG00000120709, RAD23B, LINC00856, ENSG00000268049, DRAM2, SBF2, PRH1, ENSG00000232736, AL358613.2, IFNA20P, ELL, ENSG00000251572, HNRNPH1, LBR, C18orf32, ADAT1, ABCF3,
NOVA1-DT, SEC24B-AS1, ZNF549, UTP15, KLF6, AL158207.2, OR9G1, FLT4, ING4, KBTBD8, ENSG00000215790, ENSG00000281039, REXO1, FLG-AS1, MARCHF3, ABCD3, ATP5MC2, MRPL43, WDR19, AC009336.2, ENSG00000281472, LY86-AS1, AC073343.2, DCN, NSMCE2,
FRG1CP, LOC100129344, PDIA6, BRI3BP, SLC25A5, ENSG00000279476, KDM5A, ENSG00000279049, SAT1-DT, MYCNOS, RAET1L, SLC37A3, AC145423.3, ENSG00000250731, ALG1L3P, SERTAD3-AS1, HARS1, CHRNA3, AL359317.1, LINC01398, PHYHIPL, ENSG00000253173, VMA21, POM121L13P, ENSG00000267597,
PSMA3-AS1, PSME3IP1, DDRGK1, ENSG00000204529, PGM3, ACSL1, ENSG00000268173, METTL23, CPLX3, PACSIN2, ENSG00000264070, PPP1R36, RPS2P19, PIP4K2B, DND1, UBR4, RAB27A, RACK1, GUCA2A, ENSG00000254297, HAUS1, MRPS34, RNU6-976P, CHCHD2P1, FAM86DP,
LY6D, AC004023.1, CSRNP3, AEBP2, SALL2, LOC105370103, IL9R, ARRDC1-AS1, POLR1C, SLC4A11, ENSG00000272139, HNRNPLL, ENSG00000246627, NDUFS2, CSF2RA, RNA5SP18, LETR1, ZDHHC4, ENSG00000203307, KCND3, ENSG00000268186, NOP9, PARP8, CNIH3, AJ009632.1,
CHTF18, ENSG00000264246, ENSG00000215023, RHBG, ENSG00000283535, AP000431.2, 7SK, SLC46A3, ENSG00000283411, GPR85, ENSG00000241641, ENSG00000231328, ARGLU1, PLXNA4, GLCCI1, RDH13, CAND1, RPL23AP7, TAX1BP3, SIAH3, MPPE1, ENSG00000123870, ENSG00000250634, LINC02392, KHDRBS2,
AC008761.2, ENSG00000214189, TMPRSS3, STK11IP, LOC101927572, ENSG00000271299, MEMO1P4, TMEM167B, NCOR1, LOC124900256, SLC25A43, TENM2, ENSG00000279014, CDC42BPA, NPTN-IT1, PTTG1, ALKBH7, OR11A1, KIF2C, TUBAP10, H4C11, ENSG00000261420, FEZ2, FBXL14, ENSG00000236269,
ENSG00000279886, AP001029.1, MED6, FSD1, GTF2A1, SEPTIN11, ENSG00000276116, FAM222A-AS1, EAPP, RPL7AP4, NACA4P, TLK2, RNU6-1251P, SLC25A3, YEATS4, HAL, BRINP2, SLC43A3, ACOT1, ZNF747-DT, IL22RA2, ENSG00000236877, TRBJ1-6, AC010883.1, ENSG00000241913,
PROSER2-AS1, AC008763.1, AC068418.1, SERINC5, ENSG00000243939, KIAA0753, ZDHHC3, CD59, TRIM37, CTNS, IRGM, HEPACAM2, AL355303.1, ZNF600, ISM2, SULF1, ENSG00000225442, ENSG00000249056, STING1, AL136141.1, AL354919.2, ZNF655, RABGEF1, ENSG00000280671, TTC5,
RF02164, RNF19A, ENSG00000225911, ENSG00000179031, KIAA1191, PPARD, FRAT1, ENSG00000280216, HECW1, RBFA, SWAP70, ENSG00000243016, AC010422.4, ENSG00000228709, STC2, SYNE3-AS1, NOAZFP, SGO1, LRTM2, TCEA2, AL356289.1, KMT5A, KCNK9, LOC105372066, AC103853.1,
USE1, FAT1, RDH10, AL355297.2, SLC2A14, PARD6B, MPPED1, ENSG00000280277, FAM229A, CCDC28A-AS1, KLHL2, GALK1, ENSG00000266441, GLE1, ENSG00000224063, ATG4B, PLCE1-AS1, C11orf58, AC130343.2, LOC105370185, TUFMP1, TTC7B-AS1, CCDC8, RRM2, STAM-DT,
ZNF385A, AC009133.4, ENSG00000232698, ITGB3BP, AC119396.1, ACTR5, U47924.1, ENSG00000247381, PPP1R27, ZPR1, AKAP13, MED12, AC068389.2, LOC100128373, UBOX5, EPCAM, ENSG00000226016, PLK3, TMEM44, MT-TK, LSMEM1, ENSG00000228232, ENSG00000280302, RPL37P10, ENSG00000259346,
BAHD1, BAG2, RNU6-1258P, C3orf49, ENSG00000233806, MROH9, MIR4696, LINC01280, STKLD1, IRS2, USP32P1, PPP4C, ENSG00000260764, FKBP15, ENSG00000272931, ENSG00000229276, GFM2, NFE4, MCM9, ENSG00000279430, AC008738.1, LINC02931, UNC13D, MAFF, TCP1P3,
MTMR7, DGAT1, METTL27, TEN1-CDK3, AL133410.1, ENSG00000255910, SNORD13P3, CHN1, H1-4, CD244, TEX19, AC011815.1, MYH15, LOC124902629, TIMM8A, RCL1, LINC02774, AC016687.2, CLEC4A, ENSG00000266913, H3C9P, SGK1, ENSG00000271538, ENSG00000260806, DUSP2,
SCN9A, LMNB1, ENSG00000196951, CSF2RB, MT-TF, AC026785.3, MEIOC, AC112242.1, TCERG1L, LOC105372969, AP000547.3, CKMT2-AS1, ZBED8, B3GALT6, AC010997.5, CAMSAP3, TRMT11, TSNAXIP1, MIR4779, RN7SL30P, AL157904.1, PEX16, ARHGAP18, GRIN3B, RNU4-86P,
ARHGEF16, CCAR1, AL139246.5, PPP1R17, ENSG00000248245, KPTN, RNU6-1141P, CANX, GLI3, OSGIN1, ARFGEF2, EMC1-AS1, GLP2R, HNF4A-AS1, PPP2R5C, C10orf143, ELP5, RHNO1, PEX5, ST3GAL6, PAPSS1, ENSG00000269107, KAT7, SLFN13, CYTH4,
KF456478.1, HNRNPKP1, ENSG00000229046, NOSTRIN, ENSG00000265982, AC008443.3, ENSG00000253133, ENSG00000278928, ENSG00000236056, ZBTB5, FST, ENSG00000252011, CEP170, ENSG00000228481, SYT14, PDCD7, TP53TG1, PKHD1L1, PIAS2, TPM2, ENSG00000154874, AC114730.1, DEPDC1B, CBLN1, DDX11L17,
SHROOM1, MAP2K5-DT, PCBP2, KLHL8, ZNF496, FN3K, PEX12, WNT5A-AS1, CLPS, SDCBP, LRRN1, FAM167A, GLYATL2, FAM239A, ETV5, MRPL52, SRPX, GLS, ZNF354A, TSPAN8, ZBTB37, TYK2, HOXA11-AS, AC007834.1, IL16,
DKC1, ANKRD31, ANXA13, ENSG00000271414, ENSG00000213959, ENSG00000267629, NEO1, TTC12-DT, CCND3P2, RPL26L1, TRDV1, ACBD7, ENSG00000258466, BMP8B, USB1, KCTD16, NHLRC3, MIR4439, DPY30, SEC24A, CNRIP1, SUN1, ENSG00000256725, ARIH2, TOP2B,
OTOP3, IQGAP3, ATG13, ENSG00000212127, ENSG00000280020, SLC25A2, ENSG00000218772, AC008641.1, RGL4, HSDL2, HNRNPAB, MGAT5B, AC022903.1, MIR16-2, AC044840.1, AC027763.2, LINC01711, LINC01441, ENSG00000250508, AC007881.3, SYDE2, TMEM256, DCSTAMP, NLRX1, ENSG00000240634,
ADAMTS7P1, LCA5, AL121929.2, ENSG00000269181, CXCL16, AL691403.2, GPR89P, ARHGEF4, TRBJ2-5, AC009063.3, RSU1, TMEM184B, ENSG00000259712, ATG4C, IRX4, HPN, LMNB1-DT, ENSG00000274322, AC022146.2, ACADS, MTND4LP9, ADAMTS18, H2AZ2, TRAV35, AC098614.1,
RNF181, RN7SL41P, RPS4X, GATA4, ARMCX1, ZNF425, ZNF605, ENSG00000239218, CLEC7A, ENSG00000245904, ENSG00000239443, MIR7-2, NICOL1, MTF2, ENSG00000249129, TTLL6, RPUSD4, LINC01336, MIR361, BRD4, AP001267.2, ARHGAP17, MLH1, PPAT, PPP3CA-DT,
POLR1F, ENOPH1, AC009093.4, HDGFL3, FMO5, IDH2, ZNF718, ENSG00000260338, NBDY, HCLS1, GPX1, SNORD45A, NWD1, AL137009.1, ACADM, ENSG00000226549, EIF3K, RNU6-547P, CNKSR2, AC126768.1, WWP1-AS1, MORF4L2, LYPLAL1-DT, CDC20, ENSG00000172974,
MIR4664, PABIR3, DOCK5, MT1F, MFN1, LRRC51, LINC02685, AC022784.3, ENSG00000254944, IFIT2, PGBD1, ZNRF3-AS1, NUDT18, R3HCC1L, SOS2, MIR7152, MVK, ANKRD52, MCIDAS, SPINK4, GRM2, AC130895.1, PLEKHA8P1, OVOL1-AS1, SRCAP,
ENSG00000231593, AC008592.2, ENSG00000267561, ENSG00000201628, ENSG00000237955, PODXL2, MLLT10, PARP11-AS1, ZNF34, ZNF691-DT, LMO2, GAB1, ENSG00000271741, PRIM2, EMP3, RN7SL464P, CORO1A, MIR662, MIR2681, ATG16L2, ENSG00000268870, AC074032.1, HMGN3-AS1, NFX1, ENSG00000251151,
AL672277.1, AC025187.1, DCAKD, SGSM3, GMPR2, TMEM47, MAPK10, CHEK2, PRR16, TTTY11, TMLHE, ZBED5-AS1, ENSG00000278083, AL031666.3, ENSG00000279399, ENSG00000255517, RCBTB1, DOP1A, FOXI3, ENSG00000230641, RPL23AP27, CAMSAP1, MLPH, ADGRE5, PYCARD,
LOC124909401, JRKL, PUM2, KMT2A, RBM17, ENSG00000270578, ENSG00000213409, SLC14A1, NTPCR, ENSG00000219993, MAX, WNT11, CNNM1, IL6, ENSG00000227482, LINC02099, MISP3, INTS1, AL360012.1, SNORA36B, SBNO2, AC015871.4, FGF1, MCM7, TMPPE,
PHF21B, BTN1A1, NGFR, CDCA2, IKZF4, TMEM70, NRG1, LPGAT1-AS1, ST6GALNAC1, IMPDH2, NMTRS-TGA3-1, ENSG00000256211, MAFB, ACOT2, ZC2HC1A, NIT1, ENSG00000242001, GJC3, MADD, TXNDC11, MIR4637, AKAP17A, PDF, ENSG00000258881, C1QTNF9,
JTB, LOC102724684, CD109, C12orf56, LOC124901405, ABCD2, ITGB5, CABLES2, IQCK, SDHA, ENSG00000212994, AL139035.1, CD248, ENSG00000230997, LINC00114, CNTN2, FERRY3, SASH3, ENSG00000267526, ENSG00000266955, USP7-AS1, HSD17B6, HMGN4, ENSG00000270282, SLC50A1,
PHF23, ENSG00000275688, GLIS2, RANBP3, NAGK, CUL7, GBA1, NUDT15, HCRT, CNN2, JAK1, CSTF2, AP003973.2, FBN1, ENSG00000238290, GATA1, RBM41, GDPD5, MIR6882, ORMDL2, ENSG00000255581, LOC107986453, IL1R2, PDE6D, C10orf90,
SF1, FOLH1, CC2D1A, LINC01252, USHBP1, PRDM10, HDAC1, SLC25A34, WRAP73, AC020978.1, MAL, AC119427.1, SHBG, ENSG00000214265, AP003100.1, AC025162.2, AP000477.2, STN1, WHRN, AP003068.1, PDCL3, LOC101928230, TRNT1, LINC03023, ENSG00000271027,
AL162258.2, LINC01426, GXYLT1, MAGED2, LOC105372703, FZD2, UBE2R2-AS1, BTNL9, AC106744.2, CIMIP5, ENSG00000256827, OCLN, ENSG00000216723, ZSCAN2, SPMIP2, CELF2, TRIM11-AS1, MTATP6P22, FAM66C, SPARC, LINC00652, SUGT1P4-STRA6LP, ENSG00000265168, EPHA10, AP002907.1,
GCAT, AC011455.1, ENSG00000268750, AL139316.1, BDH1, ENSG00000186369, ZNF558, H4C2, TRMT61B, ZBTB16, AL157373.2, DDO, ENSG00000231210, LCK, MYCBPAP, POLR3C, RRAGC-DT, LOC100420066, TESPA1, EGR3, ENSG00000279273, MIR521-1, PLA2G4E-AS1, LIN28A, NAB1,
SLC8A2, SMARCC1, CTDSP2, CCDC92B, SNORD30, ENSG00000260795, PTMS, ENSG00000250222, PIGR, AC099343.2, MIR4746, ACTR10, RNA5SP481, HEMGN, AKT1, MYOM3, PIK3CG, RPS3P6, FMNL1, NUP62, ENSG00000279700, PARD6A, SWSAP1, LINC02361, M1AP,
RPS2P50, CIPC, UCA1, HSD17B2, SYPL2, ENSG00000251940, SPRR2G, ENSG00000224988, AC011676.1, ENSG00000273712, LIX1L-AS1, ENSG00000238166, ENSG00000250568, ADAR, ENSG00000242162, AC002310.4, RIC3, TCF12, CIMAP2, PIGB, MIR449C, PRSS3P3, CPNE1, LOC100130177, ENSG00000272259,
SMIM24, AC018953.1, MTCO3P2, AP2M1, AC015726.2, PPM1F, LCA5L, SHOX2, CLIP2, S100A16, SRP19, PTRH2, ZNF638, AC011472.3, EXTL2, ENSG00000278013, LY6H, LY6E, ENSG00000224086, SPSB4, PPP4R3B-DT, AC082651.4, SLC35B1, SIRPB3P, LOC105373974,
LINC02226, ENSG00000242960, FRYL, ZNF12, ENSG00000279065, CDK5RAP3, LINC02511, ENSG00000278587, AIMP2, PAX8, ENSG00000136315, NUP93-DT, AC005381.1, FSIP1, MIR4999, DNAL1, AC012055.1, BMS1P4-AGAP5, PKD1L1, ENSG00000232874, ENSG00000264031, LOC105372165, ENSG00000235944, ENSG00000230570, ENSG00000235042,
OR51H2P, CEBPA-DT, AF131216.4, YIF1A, LOC105370489, SCTR-AS1, AC090912.1, THAP6, GSTM3, TEX264, SNRPB, SECTM1, AC005225.2, TAF12, ZNF608, RPL23AP34, AL034548.1, ENSG00000225981, KIF20B, ENSG00000214380, GMPS, NAT8, NDUFA8, RNU7-27P, HMGB3P22,
IRF9, SNORD14D, GPBP1, UEVLD, ENSG00000280426, ENSG00000259720, ORC5, FGF5, AL008638.6, CSRP1-AS1, ENSG00000224093, ENSG00000272162, LINC00922, KLHL31, CRIM1-DT, ENSG00000230201, BEX4, ORMDL1, ENSG00000248751, RNU6-89P, SPRED1, NIPSNAP1, USP27X, ENSG00000231222, AC016813.1,
COL6A1, ARHGAP27P1-BPTFP1-KPNA2P3, OSCP1, PRKCZ, RN7SL698P, ENSG00000226389, ENSG00000212961, ENSG00000258665, ENSG00000237753, AC091891.1, CCDC169-SOHLH2, TMEM92, VWA8, SERINC2, WBP2, LINC01687, ENSG00000256514, PEX6, MARCHF8, LENG8, LINC01215, DNAAF8, ENSG00000235997, CLMP, S100A2,
CIDECP2, TMEM42, TGFBR2, SANBR, AC073046.1, AC008154.2, MEIS1, GLIS1, ENSG00000255951, ENSG00000219532, ORC1, RN7SL442P, DPH5-DT, AC010327.5, BOLA3-DT, AC091027.1, SYN3, ABLIM3, ATP6V0E1, PXYLP1, ENSG00000221031, LINC02985, KCNAB2, ENSG00000246263, AC016722.1,
TFAM, SENP6, SIAE, SYNE2, CSTF3-DT, WFDC3, IKZF2, AC087071.2, HACE1, AC008870.3, ENSG00000237005, AL031587.3, ENSG00000228050, RNU7-134P, AMN1-AS1, MINDY4, BMS1P1, MIR4259, EGFL8, ANKRD63, ENSG00000278330, AC046195.2, ZNF621, LOC105371046, RPL7AP9,
RNY1, AP004609.1, GPNMB, ARMH3, OCIAD1, AC010980.1, PHKG1P3, H3C6, ASPM, FBRSL1, LGALS8, CCDC116, HCN3, ENSG00000274569, CCNO-DT, RPL24, DCTN6-DT, AL132819.1, IFNA13, CENPW, AC025265.2, ENSG00000276859, PIWIL4, ENSG00000219682, PITPNC1,
CNN1, CASP5, METTL24, RNU4-92P, ENSG00000244627, CMC1, ADGRL1-AS1, PCIF1, ENSG00000283156, SLC27A3, NBR2, VPS29, EXOSC4, CPNE8, AC019197.1, COL20A1, ACOX1, FCER1G, ENSG00000258728, SURF1, MT-ND3, TLE1, SUPT5H, RNU6-148P, LINC02850,
FARSA, AGTR1, ENSG00000273432, INTS15, HHIP-AS1, HSPBP1, SUOX, AC021483.1, FBXW2, RHOT1, AC011257.1, ENSG00000231840, IQCH-AS1, TSPAN1, AC005625.1, FHL2, MIR4703, VPS33B, SMAD3-AS1, ENSG00000272693, ENSG00000280131, TNFRSF6B, CD2AP, SBNO1, HID1-AS1,
SLC25A25, SLC35A2, ENSG00000124593, SNAPC2, NCOA6, RABL3, ENSG00000235994, SLC24A4, KIZ, ZNF37A, GPR75-ASB3, PAGE2B, AP001178.1, PAG1, ZNF230, ENSG00000232504, HPCA, ENSG00000241825, ENSG00000229299, CDKL3, ENSG00000280560, CLDN10, PBK, LTO1, LOC100287290,
CTAGE1, CETN3-AS1, CLIP1, RPS27AP14, HIST2H2AA4, ZFAND3-DT, SIM1, GPC5, ENSG00000228799, KIAA0408, B4GALNT3, KLRC3, FDCSP, RNF128, ZNF571-AS1, DNAH2, C22orf15, FNBP1L, ROCK2, ANKRD13A, ENSG00000221562, PITX1-AS1, NPC1, DPH7, USP33,
ENSG00000283224, POLR2LP1, ENSG00000273885, LOC105372295, KHDC1-AS1, ENSG00000269486, EVA1A, STOM, EEF1G, LINC02265, LINC02650, RN7SL443P, OXTR, ENSG00000264630, ZNF710, VPS8, CCDC27, FAM47E-STBD1, CASP8AP2, RN7SL757P, MIR5091, ENSG00000269968, ATR, CMTM1, ENSG00000280262,
ENSG00000235695, LINC02577, ASB5, ORC2, COPG1, RPL23AP40, PRKRIP1, ENSG00000255838, AC011461.1, RAB3GAP1, ZBTB42, AC074135.1, AC005920.4, MIR6876, BRD9, EPCIP, CTTNBP2, CATSPERE, E2F5, POR, MIR8059, SIK3, AP003354.2, TINAGL1, AL161785.3,
SLCO4A1, CADPS2, CD300C, GOLGA5, CYP27C1, SIDT2, ENSG00000232624, ENSG00000225238, ZNF652-AS1, SMG1P3, AC135050.5, SLC66A3, LRRC8E, ENSG00000278997, TXNIP, POLD2, TPH2, TCERG1, ARL2, AL606468.1, RPS15AP29, AC113331.1, MIR4271, ENSG00000233639, UGT1A12P,
PMM1, ARHGAP11B-DT, PPBP, ENSG00000213172, ENSG00000150732, RN7SKP297, RNF227, NKD2, SMC1A, MACROH2A2, EXD2, PISD, FLT1, KHDRBS3, PANK4, HACD1, TMEM107, DMGDH, GOPC, GOT2P7, RGS16, TBC1D2, FSAF1, RBAK, SIRT5,
EPHA1-AS1, RPL9P12, DTWD2, AC009656.1, RPLP2, ENSG00000243961, MYL12A, GTPBP6, MAPK8IP3, FLNB-AS1, KDR, LINC02287, SRC, LOC100133252, NREP, EXOSC3, ENSG00000225194, RIN3, ESD, URGCP-MRPS24, TRAPPC14, FCHSD1, C6orf141, SPOUT1, ENSG00000273112,
ZSWIM7, ENSG00000233537, CRYBG1, AP001360.1, USP5, FAM168B, CCDC134, TCEA3, HSD11B1L, CD3G, ENSG00000253543, RNA5SP74, AGBL3, SH3GL2, DCUN1D2, EMSY, QRFP, DPM3, MSR1, EIF2B4, ENSG00000259522, IGSF9, SGMS2, RNU6-407P, MIR5682,
COX10, ENSG00000197099, AC098587.1, ENSG00000257875, ADAD2-AS1, TACO1, LRRC4C, UTP23, CARMIL2, MIR874, KIAA1191P2, TCF15, HOXA6, PLCZ1, ENSG00000283016, TESK2, TM6SF2, GFRA3, ICAM5, PKD1P6, TEX56P, DAPP1, UTP11, BNIP3P20, PLRG1,
AL590705.1, PI4KB, TMEM250, ENSG00000242686, GNG7, EXOC3, RNU6-140P, ENSG00000257830, RHOQ, MIX23, MATR3, PRKAB1, ENDOD1, POU3F2, RPSAP47, PLA2G4D, LINC00951, TNFAIP1, KRT87P, DIPK1B, ENSG00000279786, TMEM45A, PYGO2, RNU6-1114P, AL354892.1,
DIS3L2, RNU5A-7P, GPRC5A, HTR5A, TTYH2, XRCC3, TUBG1P, RNU6-553P, RLIG1, RAD50, GJB4, ISCA1, CLDN15, BRD9P1, ENSG00000281010, DDIT4L, AC087749.2, ENSG00000260924, INGX, GDPD3, ATXN7, TTI1, DSCR4, GLOD4, NT5C2,
LINC02772, RN7SL3, ENSG00000262810, SFTA1P, SERPINA5, B4GALT3, AHSA2P, BCLAF1, ENSG00000234521, GPR150, CLCN3, ENSG00000225513, CNTN5, AL355076.2, GLYCTK, SHCBP1, CXorf65, FAH, NDUFV1, AP005137.2, DYNLT1, UQCRQ, ADRA1B, ZNF778, RGS9BP,
LIPF, ALK, PPFIA1P1, HIVEP3, AQP6, MIR7158, USPL1, MIAT, FAM194C, AC100803.3, CHD8, TGFBI, AL731577.1, C21orf58, CPEB2, SUCLG2, DCPS, CDK20, ATF7-AS1, AL162311.3, AL691459.1, ENSG00000272710, BROX, ENSG00000263096, TRAV8-2,
CPAMD8, TMEFF1, DMTF1-AS1, FAM86JP, KRTAP13-4, GRK6, THRAP3, CENPN, PDE4A, PAFAH1B3, THY1, PRP4K, ENSG00000254396, TLR1, SLC15A3, AC018761.1, ENSG00000212528, ELK1P1, TSPAN2, TNFSF15, PUS3, ENSG00000253912, AC008659.1, LZTS3, NPPC,
AC108097.1, TNFRSF14, DCTN6, ENSG00000230258, ZNF830, KCNC4, ENSG00000261496, FKBP4, SPTBN1, ACTG1P25, AC064871.2, AC105265.4, RBX1, ENSG00000237646, CLK2, ACOT11, COL9A1, RNU6-1129P, AIRN, CYP26A1, RPL36, RBM12B, HPF1, HAPLN3, TNIK,
GAS2L1P2, HOXA9, PSMD4, PPP1R15A, KRABD4, TRAV13-1, RNF187, PCSK1N, CHPF, ENSG00000260440, CDYL, COX7B2, CLEC1B, AC012313.7, ENSG00000238139, ENSG00000250603, SPI1, GATC, SUGT1, SCARNA2, NPB, LYST, EYA3, SCIRT, SNORD90,
CNKSR1, NEK11, CIZ1, AADACP1, NRCAM, RHBDL1, TSKU-AS1, MIR4452, CBLL1, EEF2KMT, SEC14L4, ENSG00000227038, TMEM177, MYO15A, TDRD6-AS1, DNAAF10, MIR3188, GLRX2, PDXDC2P, TAF13, SRCIN1, ZNF385D-AS2, GAS6-DT, ESPNL, AC034206.1,
TUBGCP2, ENSG00000254732, HES5, CLN6, MLH3, RANBP17, APH1A, ENSG00000234614, DIPK2A, EML3, IK, C19orf73, ENSG00000253468, STYXL2, ENSG00000275503, ARHGAP30, PLIN1, ENSG00000244039, NFE2, MYLK3, NDUFA6-DT, SELENOK, HNRNPM, EIF1AY, ACER2,
STAC, SAR1A, AP000892.1, NCOR2, NAA15, CASQ1, ENSG00000270234, PPM1L, NOL4L-AS1, ENSG00000255533, ENSG00000230482, ENSG00000278144, RPL5P11, CCL2, TRBV12-3, IL9RP2, ENSG00000264431, FHIP2B, ZNF639, COPS3, GNRHR2, CSF3R, ENSG00000256646, RSPH1, RN7SL556P,
ODR4, RPS3A, CHD9NB, LRP3, AC010913.1, RSPH1-DT, SLC7A5-AS1, LCT-AS1, CA2, ENSG00000276868, RECQL, MTURN, MSLNL, CEACAMP1, GPLD1, ENSG00000249540, ENSG00000233850, CTBS, SLC35A5, BCKDHB, EIF2S3, ZCCHC14, AC011816.2, TBC1D9B, ENSG00000265798,
MIR4798, GJB2, DCTN3, ENSG00000226808, GBP1, ENSG00000265428, WASF1, NDUFA5P3, LINC01332, COX4I2, IL6-AS1, ENSG00000261071, LIAT1, ZNF711, ENSG00000271395, ZNF449, TUBGCP5, UBIAD1, ENSG00000237980, SUN2, MAP3K13, ABCA1, MIR6762, ENSG00000255427, RN7SL692P,
LOC100129589, CSNK2B, SEPTIN7, ENSG00000255641, GPR183, FAM161A, SLC2A4, ATP5MC1, LOC105370645, CYP20A1, ZIK1, B3GNT2, ACKR4, TRIM69, SIRPB1, HEXIM2-AS2, ZNF423, ENSG00000243280, POFUT1, SLC9A1, MIR548C, AC113192.1, FAM133B, H2BC18, ENSG00000248626,
STARD13, CHMP3-AS1, EIF2B3, ENSG00000267552, MYO9A, ZNF71, C3, MRPS2, AC068987.3, AC073626.1, ENSG00000266227, AP002336.1, RNU6-735P, RNU2-6P, RNA5SP128, AP000345.2, RHD, AC016722.3, KIAA1143, IFI44L, ENSG00000254789, MPND, FBXL5, RNA5SP155, NBEAP4
